# PMC2797439__F1

Organism: Homo sapiens
Source: Harmonizome dataset PFOCR Pathway Figure Associations 2023
Set type: pathway

Class IA PI3K signalling pathway (Pathway Figure Optical Character Recognition, )

Genes (9):
- FLCN (folliculin)
- FNIP1 (folliculin interacting protein 1)
- MTOR (mechanistic target of rapamycin kinase)
- PDK1 (pyruvate dehydrogenase kinase 1)
- PI3 (peptidase inhibitor 3)
- PTEN (phosphatase and tensin homolog)
- RHEB (Ras homolog, mTORC1 binding)
- TSC1 (TSC complex subunit 1)
- TSC2 (TSC complex subunit 2)

Study: PMC2797439
Link: https://pfocr.wikipathways.org/figures/PMC2797439__F1.html
